Organism: Mus musculus
Source: Gene Ontology annotations
Aspect: biological process
Evidence codes: IBA biological aspect of ancestor; IDA direct assay; IMP mutant phenotype

Genes annotated directly (8):
- Adarb1 (adenosine deaminase, RNA-specific, B1): acts upstream of or within, IMP PMID:20826656
- Atf2 (activating transcription factor 2): involved in, IMP (part of brainstem development; part of abducens nucleus development; part of hypoglossal nucleus development; part of facial nucleus development) PMID:21533046
- Fadd (Fas associated via death domain): acts upstream of or within, IMP PMID:13679421
- Fas (Fas cell surface death receptor): acts upstream of or within, IMP PMID:13679421 | involved in, IBA
- Nr3c1 (nuclear receptor subfamily 3, group C, member 1): involved in, IMP PMID:29890290
- Slc1a1 (solute carrier family 1 (neuronal/epithelial high affinity glutamate transporter, system Xag), member 1): acts upstream of or within, IDA (part of response to axon injury) PMID:16858406; IMP (part of response to axon injury) PMID:16858406
- Spg11 (SPG11, spatacsin vesicle trafficking associated): acts upstream of or within, IMP PMID:28237315
- Vps54 (VPS54 GARP complex subunit): involved in, IMP PMID:10952021; IMP PMID:29890290

GO term: motor neuron apoptotic process
Any apoptotic process in a motor neuron, an efferent neuron that passes from the central nervous system or a ganglion toward or to a muscle and conducts an impulse that causes movement.
Identifier: GO:0097049
Synonyms: motoneuron apoptosis
Parent terms: is a neuron apoptotic process
